Phenotype: radial glial cell division in pallium
Species: Danio rerio
Database: ZFIN single-gene phenotypes, by affected structure or process
Description: The division of a radial glial cell in the pallium. A radial glial cell is a precursor cell that gives rise to neurons and astrocytes.
Identifier: GO:0022015
Parent terms: is a cell division; part of pallium cell proliferation in forebrain
Aspect: biological process

Genes whose perturbation gives this phenotype (1):
- notch3 (notch receptor 3): (increased occurrence) AB + MO6-notch3 ZDB-PUB-130729-10
